# AP-1 Adaptor Complex (GO:0030121)

Organism: Homo sapiens
Source: Enrichr library GO Cellular Component 2026
Set type: genes annotated to a Gene Ontology cellular component
Resource: http://www.geneontology.org/

Genes (11):
- AFTPH (aftiphilin)
- AP1B1 (adaptor related protein complex 1 subunit beta 1)
- AP1G1 (adaptor related protein complex 1 subunit gamma 1)
- AP1G2 (adaptor related protein complex 1 subunit gamma 2)
- AP1M1 (adaptor related protein complex 1 subunit mu 1)
- AP1M2 (adaptor related protein complex 1 subunit mu 2)
- AP1S1 (adaptor related protein complex 1 subunit sigma 1)
- AP2B1 (adaptor related protein complex 2 subunit beta 1)
- CLBA1 (clathrin binding box of aftiphilin containing 1)
- SLC18A3 (solute carrier family 18 member A3)
- SYNRG (synergin gamma)
